lymphoma, follicular; lymphoma, large b-cell, diffuse
Homo sapiens, Harmonizome dataset GAD Gene-Disease Associations

disease cluster belonging to disease group cancer (Genetic Association Database)

Set type: disease
Association: gene-disease associations curated from genetic association studies
Measurement: genetic association by data aggregation from genome-wide association and other genetic association studies

Genes (37):
BHMT, CBS, MTR, FPGS, SHMT1, BRCA1, ERCC5, BRCA2, XRCC1, XRCC3, SLC19A1, MGMT, TP53, NBN, LIG4, ERCC1, MTHFS, ERCC4, MTHFD2, MTRR, MLH1, TCN1, XPC, ALDH1L1, MTHFR,
XRCC4, ERCC2, C6orf15, APEX1, MBD2, TYMS, RAG1, GGH, WRN, RAD23B, XRCC2, MSH2
